Organism: Homo sapiens
Source: Harmonizome dataset GO Biological Process Annotations 2023
Set type: biological process
Association: gene-biological process associations from curated gene annotations
Measurement: association by literature curation

Genes (9):
- CES1 (carboxylesterase 1)
- PPARA (peroxisome proliferator activated receptor alpha)
- ABCG1 (ATP binding cassette subfamily G member 1)
- TTC39B (tetratricopeptide repeat domain 39B)
- ABCA1 (ATP binding cassette subfamily A member 1)
- NR1H3 (nuclear receptor subfamily 1 group H member 3)
- TREM2 (triggering receptor expressed on myeloid cells 2)
- NR1H2 (nuclear receptor subfamily 1 group H member 2)
- PPARG (peroxisome proliferator activated receptor gamma)

Gene set: negative regulation of cholesterol storage
Any process that decreases the rate or extent of cholesterol storage. Cholesterol storage is the accumulation and maintenance in cells or tissues of cholesterol, cholest-5-en-3 beta-ol, the principal sterol of vertebrates and the precursor of many steroids, including bile acids and steroid hormones. (Gene Ontology, GO_0010887)
Link: http://amigo.geneontology.org/amigo/term/GO_0010887
